MECR (Homo sapiens): relations recorded in MSigDB transcription factor motif sets

MECR has its expression controlled by CREB1; FOXO4; SP1; TP53.